Set: 18930562-table2
Species: Homo sapiens
Database: Enrichr library GeneSigDB
Study: PMID:18930562
Set type: gene signatures transcribed from tables of published papers
Resource: https://pubmed.ncbi.nlm.nih.gov/22110038/

Genes (12):
- CYB5A (cytochrome b5 type A)
- GAPDH (glyceraldehyde-3-phosphate dehydrogenase)
- DDX24 (DEAD-box helicase 24)
- FOLR1 (folate receptor alpha)
- HOXA4 (homeobox A4)
- PLA2G1B (phospholipase A2 group IB)
- NAT2 (N-acetyltransferase 2)
- PEX6 (peroxisomal biogenesis factor 6)
- ELP3 (elongator acetyltransferase complex subunit 3)
- GDF15 (growth differentiation factor 15)
- AOC1 (amine oxidase copper containing 1)
- ZNF80 (zinc finger protein 80)
